Pathway: IRAK1 recruits IKK complex upon TLR7 8 or 9 stimulation
Species: Rattus norvegicus
Database: Reactome, Enrichment Map gene sets
Identifier: 10185815
Note: members projected from human orthologs

Genes (8):
- Peli3 (pellino E3 ubiquitin protein ligase family member 3)
- Chuk (component of inhibitor of nuclear factor kappa B kinase complex)
- Peli2 (pellino E3 ubiquitin protein ligase family member 2)
- Irak1 (interleukin-1 receptor-associated kinase 1)
- Peli1 (pellino E3 ubiquitin protein ligase 1)
- Ikbkb (inhibitor of nuclear factor kappa B kinase subunit beta)
- Ikbkg (inhibitor of nuclear factor kappa B kinase regulatory subunit gamma)
- Traf6 (TNF receptor associated factor 6)
